Gene list: Pituitary hypoplasia
Species: Homo sapiens
Database: Enrichr library Jensen DISEASES
Set type: genes associated with a disease
Resource: http://diseases.jensenlab.org/

Genes (18):
ARPC5L, ESX1, GHRHR, HESX1, IGF1, LHX3, LHX4, OTX2, PITX1, PITX2, POU1F1, PROP1, RNPC3, RNU11, RNU12-2P, SOX3, SPCS2, SPCS3
